# TG(24:0/22:1(13Z)/20:4(8Z,11Z,14Z,17Z))

Organism: Homo sapiens
Source: Harmonizome dataset HMDB Metabolites of Enzymes
Set type: metabolite
Association: protein-metabolite associations by manual literature curation
Measurement: association by literature curation

Genes (34):
- APOA1 (apolipoprotein A1)
- APOA4 (apolipoprotein A4)
- APOA5 (apolipoprotein A5)
- APOB (apolipoprotein B)
- APOC3 (apolipoprotein C3)
- APOE (apolipoprotein E)
- CD36 (CD36 molecule (CD36 blood group))
- CEL (carboxyl ester lipase)
- CES1 (carboxylesterase 1)
- CETP (cholesteryl ester transfer protein)
- CPT1A (carnitine palmitoyltransferase 1A)
- CPT1B (carnitine palmitoyltransferase 1B)
- CPT2 (carnitine palmitoyltransferase 2)
- DGAT1 (diacylglycerol O-acyltransferase 1)
- DGAT2 (diacylglycerol O-acyltransferase 2)
- LIPA (lipase A, lysosomal acid type)
- LIPC (lipase C, hepatic type)
- LIPE (lipase E, hormone sensitive type)
- LIPF (lipase F, gastric type)
- LIPG (lipase G, endothelial type)
- LPL (lipoprotein lipase)
- MGLL (monoglyceride lipase)
- MOGAT1 (monoacylglycerol O-acyltransferase 1)
- MOGAT2 (monoacylglycerol O-acyltransferase 2)
- MOGAT3 (monoacylglycerol O-acyltransferase 3)
- MTTP (microsomal triglyceride transfer protein)
- P4HB (prolyl 4-hydroxylase subunit beta)
- PLB1 (phospholipase B1)
- PNLIP (pancreatic lipase)
- PNLIPRP1 (pancreatic lipase related protein 1)
- PNLIPRP2 (pancreatic lipase related protein 2 (gene/pseudogene))
- PNPLA3 (patatin like domain 3, 1-acylglycerol-3-phosphate O-acyltransferase)
- PNPLA4 (patatin like domain 4, phospholipase and triacylglycerol lipase)
- SLC27A1 (solute carrier family 27 member 1)

Link: http://www.hmdb.ca/metabolites/HMDB47336
